microRNA set: cytochrome-b5 reductase activity, acting on NAD(P)H (GO:0004128)
Species: Mus musculus
Database: miEAA, GO Annotations indirect mature

microRNAs (2):
- mmu-miR-3473c
- mmu-miR-466q
